GO term: positive regulation of transcription by RNA polymerase III
Species: Homo sapiens
Database: Gene Ontology annotations
Description: Any process that activates or increases the frequency, rate or extent of transcription mediated by RNA polymerase III.
Identifier: GO:0045945
Synonyms: positive regulation of transcription from Pol III promoter; positive regulation of transcription from RNA polymerase III promoter; up regulation of transcription from RNA polymerase III promoter; up-regulation of transcription from RNA polymerase III promoter; upregulation of transcription from RNA polymerase III promoter
Parent terms: is a regulation of transcription by RNA polymerase III; is a positive regulation of DNA-templated transcription
Regulates: positively regulates transcription by RNA polymerase III
Aspect: biological process
Evidence codes: IBA biological aspect of ancestor; IDA direct assay; IEA electronic annotation; IMP mutant phenotype

Genes annotated directly (20):
- ELL (elongation factor for RNA polymerase II): involved in, IMP PMID:23932780
- SMARCA5 (SNF2 related chromatin remodeling ATPase 5): involved in, IDA PMID:16603771
- BRF2 (BRF2 general transcription factor IIIB subunit): involved in, IDA PMID:28743884
- SF3B1 (splicing factor 3b subunit 1): involved in, IDA PMID:16603771
- ERCC6 (ERCC excision repair 6, chromatin remodeling factor): involved in, IDA PMID:16603771
- RPTOR (regulatory associated protein of MTOR complex 1): involved in, IMP PMID:20233713
- INHBA (inhibin subunit beta A): involved in, IEA
- CHD8 (chromodomain helicase DNA binding protein 8): involved in, IMP PMID:17938208
- ICE2 (interactor of little elongation complex ELL subunit 2): involved in, IMP PMID:23932780; IBA
- MTOR (mechanistic target of rapamycin kinase): involved in, IMP PMID:20233713
- MYBBP1A (MYB binding protein 1a): involved in, IDA PMID:16603771
- AR (androgen receptor): involved in, IDA PMID:18487222
- DDX21 (DExD-box helicase 21): involved in, IDA PMID:16603771
- ZC3H8 (zinc finger CCCH-type containing 8): involved in, IMP PMID:23932780
- ICE1 (interactor of little elongation complex ELL subunit 1): involved in, IMP PMID:23932780
- BAZ1B (bromodomain adjacent to zinc finger domain 1B): involved in, IDA PMID:16603771
- DEK (DEK proto-oncogene): involved in, IDA PMID:16603771
- TBP (TATA-box binding protein): involved in, IDA PMID:28743884
- BDP1 (BDP1 general transcription factor IIIB subunit): involved in, IDA PMID:28743884; IBA
- MYO1C (myosin IC): involved in, IDA PMID:16603771

Complexes and other annotated entities (2):
- B-WICH chromatin remodelling complex: involved in, IDA PMID:16603771
- General transcription factor TFIII3B complex, BRF2 variant: involved in, IDA PMID:28743884
